Chromosome 13
Sus scrofa, miEAA, miRBase Chromosomes mature

microRNAs (21):
- ssc-miR-135
- ssc-miR-9850-5p
- ssc-miR-28-5p
- ssc-miR-802
- ssc-miR-191
- ssc-let-7c
- ssc-miR-16
- ssc-miR-99a-3p
- ssc-miR-99a-5p
- ssc-miR-425-5p
- ssc-miR-6529
- ssc-let-7g
- ssc-miR-138
- ssc-miR-155-5p
- ssc-miR-15b
- ssc-miR-9805-3p
- ssc-miR-1224
- ssc-miR-155-3p
- ssc-miR-128
- ssc-miR-28-3p
- ssc-miR-425-3p
